Organism: Homo sapiens
Source: Rat Genome Database disease ontology annotations
Evidence codes: IAGP association of genotype and phenotype

Genes annotated directly (1):
- TUBB (tubulin beta class I): IAGP from ClinVar PMID:25741868

Further genes annotated to more specific terms (1):
MAPRE2

Disease: multiple benign circumferential skin creases on limbs
A skin disease characterized by benign circumferential skin creases, mainly on the limbs, due to folding of excess skin.
Identifier: DOID:0112241
Synonyms: CCSF; CIRCUMFERENTIAL SKIN CREASES, KUNZE TYPE; congenital circumferential skin folds; Congenital Symmetric Circumferential Skin Creases; Kunze Riehm syndrome; Michelin Tire Baby Syndrome
Parent terms: is a intellectual disability; is a cutis laxa; is a hamartoma; is a cleft palate; is a Skin Abnormalities
Child terms with annotated genes: congenital symmetric circumferential skin creases 1 (1); congenital symmetric circumferential skin creases 2 (1)
